Organism: Drosophila melanogaster
Source: FlyEnrichr library GO Biological Process 2018
Set type: genes annotated to a Gene Ontology biological process

Genes (26):
- upSET (upSET)
- Dcr-2 (Dicer-2)
- Khc (Kinesin heavy chain)
- piwi (P-element induced wimpy testis)
- Hnf4 (Hepatocyte nuclear factor 4)
- Lam (Lamin)
- Tlk (Tousled-like kinase)
- MTA1-like (Metastasis associated 1-like)
- Chrac-14 (Chromatin accessibility complex 14kD protein)
- r2d2 (r2d2)
- snf (sans fille)
- nub (nubbin)
- fl(2)d (female lethal d)
- AGO2 (Argonaute 2)
- crol (crooked legs)
- Gas41 (Gas41)
- XNP (XNP)
- CG8677 (uncharacterized protein)
- Mcm10 (Minichromosome maintenance 10)
- Hsc70-4 (Heat shock protein 70 cognate 4)
- Lhr (Lethal hybrid rescue)
- blanks (blanks)
- bin3 (bicoid-interacting protein 3)
- Su(var)3-9 (Suppressor of variegation 3-9)
- Odj (Oddjob)
- ADD1 (ADD domain-containing protein 1)

Set: heterochromatin organization involved in chromatin silencing (GO:0070868)
